Organism: Homo sapiens
Source: Harmonizome dataset CTD Gene-Chemical Interactions
Set type: chemical
Association: gene-chemical associations by manual literature curation
Measurement: association by literature curation

Genes (79):
- ABCB1 (ATP binding cassette subfamily B member 1)
- ABCB11 (ATP binding cassette subfamily B member 11)
- ADRB1 (adrenoceptor beta 1)
- ADRB2 (adrenoceptor beta 2)
- ADRB3 (adrenoceptor beta 3)
- AGT (angiotensinogen)
- AK4 (adenylate kinase 4)
- AKT1 (AKT serine/threonine kinase 1)
- ATF4 (activating transcription factor 4)
- ATG7 (autophagy related 7)
- ATP1A1 (ATPase Na+/K+ transporting subunit alpha 1)
- ATP1A2 (ATPase Na+/K+ transporting subunit alpha 2)
- ATP1B1 (ATPase Na+/K+ transporting subunit beta 1)
- BCKDHA (branched chain keto acid dehydrogenase E1 subunit alpha)
- BCL2 (BCL2 apoptosis regulator)
- BID (BH3 interacting domain death agonist)
- BIRC5 (baculoviral IAP repeat containing 5)
- CASP3 (caspase 3)
- CASP7 (caspase 7)
- CASP8 (caspase 8)
- CASP9 (caspase 9)
- CAT (catalase)
- CCL2 (C-C motif chemokine ligand 2)
- CD86 (CD86 molecule)
- CFLAR (CASP8 and FADD like apoptosis regulator)
- CRP (C-reactive protein)
- CXCL8 (C-X-C motif chemokine ligand 8)
- CYP1A2 (cytochrome P450 family 1 subfamily A member 2)
- CYP2C8 (cytochrome P450 family 2 subfamily C member 8)
- CYP2C9 (cytochrome P450 family 2 subfamily C member 9)
- CYP2D6 (cytochrome P450 family 2 subfamily D member 6 (gene/pseudogene))
- CYP3A4 (cytochrome P450 family 3 subfamily A member 4)
- DDIT3 (DNA damage inducible transcript 3)
- DIO1 (iodothyronine deiodinase 1)
- EIF2A (eukaryotic translation initiation factor 2A)
- EIF4E (eukaryotic translation initiation factor 4E)
- EIF4EBP1 (eukaryotic translation initiation factor 4E binding protein 1)
- F2 (coagulation factor II, thrombin)
- F3 (coagulation factor III, tissue factor)
- FADS2 (fatty acid desaturase 2)
- FOS (Fos proto-oncogene, AP-1 transcription factor subunit)
- GLUD1 (glutamate dehydrogenase 1)
- GPT (glutamic--pyruvic transaminase)
- HSPD1 (heat shock protein family D (Hsp60) member 1)
- ICAM1 (intercellular adhesion molecule 1)
- IL1A (interleukin 1 alpha)
- IL6 (interleukin 6)
- JUN (Jun proto-oncogene, AP-1 transcription factor subunit)
- KCNH2 (potassium voltage-gated channel subfamily H member 2)
- LDLR (low density lipoprotein receptor)
- ME1 (malic enzyme 1)
- MPO (myeloperoxidase)
- MTOR (mechanistic target of rapamycin kinase)
- NDRG2 (NDRG family member 2)
- NOS3 (nitric oxide synthase 3)
- PARP1 (poly(ADP-ribose) polymerase 1)
- PLCG1 (phospholipase C gamma 1)
- PPARA (peroxisome proliferator activated receptor alpha)
- PPARG (peroxisome proliferator activated receptor gamma)
- PRKAA1 (protein kinase AMP-activated catalytic subunit alpha 1)
- PRKAA2 (protein kinase AMP-activated catalytic subunit alpha 2)
- RPS6KB1 (ribosomal protein S6 kinase B1)
- SCD (stearoyl-CoA desaturase)
- SFTPB (surfactant protein B)
- SFTPC (surfactant protein C)
- SLC22A1 (solute carrier family 22 member 1)
- SLC22A5 (solute carrier family 22 member 5)
- SLC8A1 (solute carrier family 8 member A1)
- SLC8A3 (solute carrier family 8 member A3)
- SLCO2B1 (solute carrier organic anion transporter family member 2B1)
- SULT2A1 (sulfotransferase family 2A member 1)
- TF (transferrin)
- TGFB1 (transforming growth factor beta 1)
- THRA (thyroid hormone receptor alpha)
- THRB (thyroid hormone receptor beta)
- TNF (tumor necrosis factor)
- TNFRSF10B (TNF receptor superfamily member 10b)
- TNFSF10 (TNF superfamily member 10)
- TSHB (thyroid stimulating hormone subunit beta)

Set: Amiodarone
A member of the class of 1-benzofurans that is 1-benzofuran substituted by a butyl group at position 2 and a 4-[2-(diethylamino)ethoxy]-3,5-diiodobenzoyl group at position 3. It is a cardiovascular drug used for the treatment of cardiac dysrhythmias. (Chemical Entities of Biological Interest Ontology, CHEBI_2663)
Link: http://ctdbase.org/detail.go?type=chem&acc=D000638
